Organism: Homo sapiens
Source: Enrichr library Rare Diseases AutoRIF ARCHS4 Predictions
Set type: genes associated with a disease
Resource: https://amp.pharm.mssm.edu/geneshot/

Genes (200):
STYXL2, CKMT2, CASQ1, VGLL2, CPEB4, PCNX1, TNKS2, MYH2, ASB2, TXLNB, MYBPC2, PPDPFL, OBSCN, ZYG11B, PLPP7, CFL2, BLTP1, CYP11A1, SMTNL1, USP24, PPM1A, TCEA3, CACNA1S, SNX13, PEG3,
MYOM3, UCP3, MYL1, CLCN1, TMOD4, RP11-766F14.2, PPP1R3A, RBM24, SH3BGR, MYLK2, NR1D2, CA3, RPL7P3, MYOT, WDFY3, CACNB1, GRAMD1B, MYPN, SYNPO, SULT2A1, NT5C1A, KIF1B, ABLIM2, FBXO40, HJV,
HERC1, GPD1L, TPM2, SCN4A, TRDN, ACTA1, RP11-451G4.2, PFKFB1, PPP1R3C, LRRC20, ATP2A1, SMCO1, UBR3, WI2-1896O14.1, CUL3, CACNG1, KLHL40, DUSP26, KIF13A, PGAM2, CYP21A2, HSD3B2, PHKA1, SHISA4, AMPD1,
JPH2, PRKAG3, DUSP29, KLHL41, TMOD1, KIAA0232, FDX1, MYOZ3, COQ8A, TNNC1, SPEG, PDE4DIP, SMTNL2, FHL3, FITM1, RPL3L, PYGM, ART1, ALPK3, TTN, MSS51, COX6A2, SVIL, LRRC2, MYOZ1,
MYADML2, CMYA5, HAPSTR1, SMYD1, DUSP13B, PPP3CB, JPH1, NR5A1, CLCN3, STAC3, XIRP2, TCAP, UNC45B, SEMA6C, MYOM1, PPTC7, CSRP3, SLK, NEB, USP25, RYR1, ADSS1, PERM1, FOXO4, SGCA,
TMEM38A, SRPK3, SCARB1, TAOK1, CYP11B1, CKM, ENO3, TNNT3, PHKG1, FHL1, DHRS7C, DCAF6, C10orf71, TNNC2, MYF6, YIPF7, HIPK3, CYP17A1, KCNJ12, LDB3, NRAP, ASB10, SRL, MYH1, PANK3,
TRIM54, PGM1, ART3, LRRC14B, FXR1, OPTN, LMOD2, PCMTD1, PDLIM3, SOS2, FYCO1, VPS13C, ASB15, KLHL38, FBP2, PPP2R3A, RICTOR, NRK, PPP1R1A, CALML6, PROB1, HECTD1, KPNA4, TNNT1, CACNA2D1,
CAVIN4, ACTN3, PEBP4, LRRC39, MYBPC1, USP13, ABRA, CIMIP2B, SYPL2, SGCG, MB, TNNI2, ANKRD23, APOBEC2, CAND2, AGL, MYL11, CH17-472G23.4, RTN2, MAP3K2, TMEM52, CEP350, CORO6, AFF4, BTBD1

Gene set: Phacomatosis pigmentokeratotica
